Organism: Homo sapiens
Source: miEAA, miRWalk GO mature

microRNAs (5):
hsa-miR-10b-5p, hsa-miR-339-5p, hsa-miR-101-3p, hsa-miR-103a-3p, hsa-miR-221-3p

microRNA set: GO0021520 spinal cord motor neuron cell fate specification
